thin ascending limb of inner medulla
Mus musculus, Alliance of Genome Resources curated wild-type expression

Identifier: EMAPA:28361
Parent terms: part of loop of Henle, inner medullary portion
Aspect: anatomical structure

Genes expressed here (16):
- Anapc11 (anaphase promoting complex subunit 11): (TS27, RNA in situ)
- Bsnd (barttin CLCNK type accessory beta subunit): (TS28, RNA in situ)
- Foxj2 (forkhead box J2): (TS27, RNA in situ)
- Hes5 (hes family bHLH transcription factor 5): (TS27, RNA in situ)
- Ing4 (inhibitor of growth family, member 4): (TS27, RNA in situ)
- Plau (plasminogen activator, urokinase): (TS28, RNA in situ)
- Rnf43 (ring finger protein 43): (TS27, RNA in situ)
- Rorc (RAR-related orphan receptor gamma): (TS27, RNA in situ)
- Sap18 (Sin3A-associated polypeptide 18): (TS27, RNA in situ)
- Spp1 (secreted phosphoprotein 1): (TS28, RNA in situ)
- Tfap2b (transcription factor AP-2 beta): (TS27, RNA in situ)
- Tfe3 (transcription factor E3): (TS27, RNA in situ)
- Trim2 (tripartite motif-containing 2): (TS27, RNA in situ)
- Trim44 (tripartite motif-containing 44): (TS27, RNA in situ)
- Umod (uromodulin): (TS28, RNA in situ)
- Zfp91 (zinc finger protein 91): (TS27, RNA in situ)
